Disease: autosomal dominant keratitis-ichthyosis-deafness syndrome
Species: Xenopus tropicalis
Database: Alliance of Genome Resources disease annotations
Description: A syndrome characterized by congenital deafness, keratopachydermia and constrictions of fingers and toes that has material basis in heterozygous mutation in the GJB2 gene on chromosome 13q.
Identifier: DOID:0060871
Synonyms: AUTOSOMAL DOMINANT KERATITIS-ICHTHYOSIS-HEARING LOSS SYNDROME; autosomal dominant KID syndrome; keratitis, ichthyosis, and deafness (KID) syndrome; KID syndrome
Parent terms: is a autosomal dominant keratitis; is a Keratitis-Ichthyosis-Deafness Syndrome
Evidence codes: IEA electronic annotation

Associated genes (1):
- gjb2 (gap junction protein beta 2): implicated via orthology, IEA based on GJB2 (Hsa), Gjb2 (Mmu)
